Organism: Homo sapiens
Source: Gene Ontology annotations
Aspect: biological process
Evidence codes: NAS non-traceable author statement

Genes annotated directly (2):
- TICAM1 (TIR domain containing adaptor molecule 1): involved in, NAS PMID:25385819
- TICAM2 (TIR domain containing adaptor molecule 2): involved in, NAS PMID:25385819

Complexes and other annotated entities (1):
- Triffosome complex: involved in, NAS PMID:25385819

GO term: TRIF-dependent toll-like receptor 4 signaling pathway
The series of molecular signals initiated by a ligand binding to a toll-like 4 receptor where the TRIF adaptor mediates transduction of the signal. Toll-like 4 receptors are pattern recognition receptors that bind bacterial lipopolysaccharide (LPS) to initiate an innate immune response.
Identifier: GO:0035667
Synonyms: Toll/IL-1 receptor (TIR) domain-containing adaptor-dependent TLR4 signaling pathway; TRIF-dependent TLR4 signaling pathway; TRIF-dependent toll-like receptor 4 signalling pathway
Parent terms: is a toll-like receptor 4 signaling pathway; is a TRIF-dependent toll-like receptor signaling pathway
